Gene list: Cornea Plana
Species: Homo sapiens
Database: Harmonizome dataset DisGeNET Gene-Disease Associations
Description: NT MGI. (Human Disease Ontology, DOID_0060287)
Link: https://www.disgenet.org/browser/0/1/0/C0344529
Set type: disease
Association: gene-disease associations curated from genetic association studies
Measurement: genetic association by data aggregation from genome-wide association and other genetic association studies

Genes (21):
- ADAMTS2 (ADAM metallopeptidase with thrombospondin type 1 motif 2)
- BAZ1B (bromodomain adjacent to zinc finger domain 1B)
- CLIP2 (CAP-Gly domain containing linker protein 2)
- DCN (decorin)
- ELN (elastin)
- EPYC (epiphycan)
- FBN1 (fibrillin 1)
- FOXC1 (forkhead box C1)
- GTF2I (general transcription factor IIi)
- GTF2IRD1 (GTF2I repeat domain containing 1)
- KERA (keratocan)
- LIMK1 (LIM domain kinase 1)
- LUM (lumican)
- MARK3 (microtubule affinity regulating kinase 3)
- PITX2 (paired like homeodomain 2)
- PPP3CB (protein phosphatase 3 catalytic subunit beta)
- PPP3R1 (protein phosphatase 3 regulatory subunit B, alpha)
- RFC2 (replication factor C subunit 2)
- SLC7A3 (solute carrier family 7 member 3)
- TBL2 (transducin beta like 2)
- TGFB2 (transforming growth factor beta 2)
